Gene set: alpha-amino acid metabolic process (GO:1901605)
Species: Caenorhabditis elegans
Database: WormEnrichr library GO Biological Process AutoRIF
Set type: genes linked to the term through PubMed papers that mention both

Genes (14):
- cul-3 (Cullin family profile domain-containing protein;Cullin neddylation domain-containing protein;Cullin-3)
- cni-1 (Protein cornichon homolog 1)
- F46C5.9 (WD_REPEATS_REGION domain-containing protein)
- glr-5 (GLutamate Receptor family (AMPA))
- kel-8 (BACK domain-containing protein;BTB domain-containing protein;Kelch-like protein 8)
- crt-1 (Calreticulin)
- unc-11 (Phosphatidylinositol-binding clathrin assembly protein unc-11)
- nmr-1 (LITAF domain-containing protein)
- xbp-1 (X-box-binding protein 1)
- lin-10 (Protein lin-10)
- glr-1 (Glutamate receptor 1)
- lig-4 (DNA ligase IV)
- egl-3 (Neuroendocrine convertase 2)
- glr-2 (Glutamate receptor 2)
